primary ovarian insufficiency
Homo sapiens, DISEASES (Jensen lab), knowledge channel; confidence from 1 to 5

An ovarian disease where ovaries do not produce estrogen despite high levels of circulating gonadotropins in women under 40.

Identifier: DOID:5426
Synonyms: gonadotropin resistant ovary syndrome; INHERITED PRIMARY OVARIAN FAILURE; POF; premature ovarian failure; premature ovarian insufficiency; resistant ovary syndrome
Parent terms: is a Primary Ovarian Failure
Child terms with annotated genes: primary ovarian insufficiency 1 (1)

Genes annotated directly (1):
- FMR1 (fragile X messenger ribonucleoprotein 1): confidence 5, MedlinePlus | confidence 4, UniProtKB-KW

Genes annotated directly: confidence 4, UniProtKB-KW (27):
HFM1 BNC1 MCM8 SPATA22 MEIOB NR5A1 MSH5 BMP15 C14orf39 NOBOX XRCC2 ERCC6 GDF9 TP63 SYCP2L MGA DIAPH2 SYCE1 HSF2BP MSH4 FOXL2 FIGLA KASH5 POF1B STAG3
FANCM AARS2
